Organism: Ciona intestinalis
Source: singleCellBase
Tissue: Sperm

Markers, PMID 30228204 (5):
SERT, th, AADC, GCH, Ptf1a

Cell type: Neural cells, Sperm
Subtypes: Coronet cells
Papers: Regulatory cocktail for dopaminergic neurons in a protovertebrate identified by whole-embryo single-cell transcriptomics
